Organism: Mus musculus
Source: TFLink, small-scale evidence

Targets (1):
- Ccl20 (C-C motif chemokine ligand 20): inferred by curator [TRRUST]; PMID 29087512, 20054338

Transcription factor: Trim32 (tripartite motif-containing 32)
